Disease: asphyxia neonatorum
Species: Danio rerio
Database: Alliance of Genome Resources disease annotations
Description: A respiratory system disease that is characterized by deprivation of oxygen to a newborn infant that lasts long enough during the birth process to cause physical harm, usually to the brain.
Identifier: DOID:11088
Synonyms: asphyxia in liveborn infant; birth asphyxia; Perinatal Asphyxia; postnatal asphyxia
Parent terms: is a respiratory system disease; is a Asphyxia; is a Infant, Newborn, Diseases
Evidence codes: IEA electronic annotation

Associated genes (23):
- osbp (oxysterol binding protein): marker via orthology, IEA based on Osbp (Rno)
- gstt1b (glutathione S-transferase theta 1b): implicated via orthology, IEA based on GSTT1 (Hsa)
- map2 (microtubule-associated protein 2): marker via orthology, IEA based on Map2 (Rno)
- gstm.2 (glutathione S-transferase mu tandem duplicate 2): implicated via orthology, IEA based on GSTM1 (Hsa)
- gstt1a (glutathione S-transferase theta 1a): implicated via orthology, IEA based on GSTT1 (Hsa)
- hnrpkl (heterogeneous nuclear ribonucleoprotein K, like): marker via orthology, IEA based on Hnrnpk (Rno)
- si:dkey-10b15.8 (si:dkey-10b15.8): marker via orthology, IEA based on Htra2 (Rno)
- htra2-7 (HtrA serine peptidase 2-7): marker via orthology, IEA based on Htra2 (Rno)
- ercc3 (ERCC excision repair 3, TFIIH core complex helicase subunit): marker via orthology, IEA based on Ercc3 (Rno)
- htra2-10 (HtrA serine peptidase 2-10): marker via orthology, IEA based on Htra2 (Rno)
- cert1a (ceramide transporter 1a): marker via orthology, IEA based on Cert1 (Rno)
- htra2-6 (HtrA serine peptidase 2-6): marker via orthology, IEA based on Htra2 (Rno)
- gstm.1 (glutathione S-transferase mu, tandem duplicate 1): implicated via orthology, IEA based on GSTM1 (Hsa)
- ercc2 (ERCC excision repair 2, TFIIH core complex helicase subunit): marker via orthology, IEA based on Ercc2 (Rno)
- xrcc1 (X-ray repair complementing 1): marker via orthology, IEA based on Xrcc1 (Rno)
- htra2-4 (HtrA serine peptidase 2-4): marker via orthology, IEA based on Htra2 (Rno)
- cert1b (ceramide transporter 1b): marker via orthology, IEA based on Cert1 (Rno)
- htra2-14 (HtrA serine peptidase 2-14): marker via orthology, IEA based on Htra2 (Rno)
- si:busm1-sl7.7 (si:busm1-sl7.7): marker via orthology, IEA based on Htra2 (Rno)
- gpx3 (glutathione peroxidase 3): marker via orthology, IEA based on GPX3 (Hsa)
- s100b (S100 calcium binding protein, beta (neural)): marker via orthology, IEA based on S100B (Hsa)
- htra2-3 (HtrA serine peptidase 2-3): marker via orthology, IEA based on Htra2 (Rno)
- pdia3 (protein disulfide isomerase family A, member 3): marker via orthology, IEA based on Pdia3 (Rno)
